Organism: Canis lupus familiaris
Source: Gene Ontology annotations
Aspect: biological process
Evidence codes: IBA biological aspect of ancestor; IEA electronic annotation

Genes annotated directly (1):
- TPRN (taperin): involved in, IBA; IEA

GO term: stereocilium maintenance
The organization process that preserves a stereocilium in a stable functional or structural state.
Identifier: GO:0120045
Parent terms: is a cellular component maintenance; is a inner ear receptor cell stereocilium organization
